microRNA set: tendon sheath development (GO:0002932)
Species: Mus musculus
Database: miEAA, GO Annotations indirect mature

microRNAs (9):
- mmu-miR-124-3p
- mmu-miR-1950
- mmu-miR-329-3p
- mmu-miR-362-3p
- mmu-miR-466f-3p
- mmu-miR-466i-3p
- mmu-miR-467f
- mmu-miR-669f-3p
- mmu-miR-9-5p
